Neural Tube Defect, Folate-Sensitive
Homo sapiens, Harmonizome dataset DisGeNET Gene-Disease Associations

Link: https://www.disgenet.org/browser/0/1/0/C1866558
Set type: disease
Association: gene-disease associations curated from genetic association studies
Measurement: genetic association by data aggregation from genome-wide association and other genetic association studies

Genes (8):
LRP6 MTHFD1 MTHFD1L MTHFR MTR MTRR PAX3 VANGL2
